Organism: Caenorhabditis elegans
Source: WormEnrichr library GO Molecular Function GeneRIF
Set type: genes linked to the term through PubMed papers that mention both

Genes (41):
adbp-1, alg-1, ceh-22, cep-1, csr-1, daf-12, daz-1, dcr-1, eif-6, emb-4, gld-1, glh-1, hrde-1, htz-1, ife-4, ima-2, imb-1, let-7, lin-28, mir-241, mir-84, mog-2, mys-1, nhr-40, nrde-1,
nrde-2, nrde-3, nud-1, odr-1, rbd-1, rde-10, rde-11, rde-12, sart-3, skn-1, snpc-4, tbx-2, txdc-9, ubc-9, usip-1, wdr-46

Gene list: snRNA binding (GO:0017069)
